Organism: Homo sapiens
Source: miEAA, miRTarBase mature

microRNAs (12):
- hsa-miR-1298-5p
- hsa-miR-214-3p
- hsa-miR-26b-5p
- hsa-miR-30c-5p
- hsa-miR-320a-3p
- hsa-miR-3619-5p
- hsa-miR-4291
- hsa-miR-4771
- hsa-miR-499b-5p
- hsa-miR-664a-3p
- hsa-miR-761
- hsa-miR-922

microRNA set: MED23
